Compounds and their targets, Probes & Drugs
Organism: Homo sapiens

WAY-225472: LMNA (biochemical pActivity 4.45); KMT2A (biochemical pActivity 4.85); MEN1 (biochemical pActivity 4.85)
ML169 Analog: LMNA (biochemical pActivity 4.45); MAPT (biochemical pActivity 4.35); CHRM1 (cellular pActivity 5.28)
PD230482: LMNA (biochemical pActivity 4.45); MAPT (biochemical pActivity 4.4); NPSR1 (biochemical pActivity 5.9)
PD232646: LMNA (biochemical pActivity 4.45); MAPT (biochemical pActivity 4.43); TP53 (biochemical pActivity 5.4)
AN5792: LMNA (biochemical pActivity 4.45); MAPT (biochemical pActivity 4.6)
PD229656: LMNA (biochemical pActivity 4.45); MAPT (biochemical pActivity 4.75)
WAY-643902: LMNA (biochemical pActivity 4.45); NPC1 (biochemical pActivity 5.45); RAB9A (biochemical pActivity 5.5)
WAY-333805: LMNA (biochemical pActivity 4.45); NPSR1 (biochemical pActivity 4.6)
ACIVICIN: LMNA (biochemical pActivity 4.45); POLB (biochemical pActivity 4.05)
PD233233: LMNA (biochemical pActivity 4.45); POLB (biochemical pActivity 4.5); RXFP1 (biochemical pActivity 4.9)
PD232687: LMNA (biochemical pActivity 4.45); POLB (biochemical pActivity 6.1)
WAY-310660: LMNA (biochemical pActivity 4.45); RORC (biochemical pActivity 4.82); ALDH1A1 (biochemical pActivity 4.45)
PD233190: LMNA (biochemical pActivity 4.45); RORC (biochemical pActivity 5.4); AMPC (biochemical pActivity 6.15)
guaiazulen: LMNA (biochemical pActivity 4.45); RORC (biochemical pActivity 5.45)
WAY-309068: LMNA (biochemical pActivity 4.45); SCARB1 (cellular pActivity 4.4)
BUCLADESINE SODIUM: LMNA (biochemical pActivity 4.45); SMN1 (biochemical pActivity 5.25)
WAY-350003: LMNA (biochemical pActivity 4.45); TGR (biochemical pActivity 5.4); ALDH1A1 (biochemical pActivity 4.4)
PREGNENOLONE SULFATE SODIUM: LMNA (biochemical pActivity 4.45); THRB (biochemical pActivity 7.75); PMP22 (biochemical pActivity 4.72)
PD229289: LMNA (biochemical pActivity 4.45); TP53 (biochemical pActivity 4.45); MAPT (biochemical pActivity 4.75)
PD226630: LMNA (biochemical pActivity 4.45); TP53 (biochemical pActivity 4.6); MAPT (biochemical pActivity 5.88)
PD226982: LMNA (biochemical pActivity 4.45); TP53 (biochemical pActivity 5.7)
PD227130: LMNA (biochemical pActivity 4.45); TP53 (biochemical pActivity 6.3); MAPT (biochemical pActivity 4.82)
TRIACETIN: LMNA (biochemical pActivity 4.45); TP53 (biochemical pActivity 7.4)
PD231784: LMNA (biochemical pActivity 4.45); TSHR (biochemical pActivity 4.5); GAA (biochemical pActivity 4.55)
SQUALANE: LMNA (biochemical pActivity 4.5)
TRICHLORMETHINE: LMNA (biochemical pActivity 4.5)
testosterone decanoate: LMNA (biochemical pActivity 4.5)
PD230226: LMNA (biochemical pActivity 4.5)
PD232873: LMNA (biochemical pActivity 4.5)
PD233362: LMNA (biochemical pActivity 4.5)
PD233892: LMNA (biochemical pActivity 4.5)
WAY-625817: LMNA (biochemical pActivity 4.5); MAPT (biochemical pActivity 4.4); RXFP1 (biochemical pActivity 5.35)
PD226880: LMNA (biochemical pActivity 4.5); MAPT (biochemical pActivity 4.85); GAA (biochemical pActivity 5.2)
CPD000058866: LMNA (biochemical pActivity 4.5); RORC (biochemical pActivity 4.68)
PD227919: LMNA (biochemical pActivity 4.5); RORC (biochemical pActivity 4.95)
DL-Lysine: LMNA (biochemical pActivity 4.55)
PD228876: LMNA (biochemical pActivity 4.55)
PD233349: LMNA (biochemical pActivity 4.55)
WAY-626837: LMNA (biochemical pActivity 4.55); HTT (biochemical pActivity 5.45); RORC (biochemical pActivity 4.95)
PD230098: LMNA (biochemical pActivity 4.55); MAPT (biochemical pActivity 5.05); TP53 (biochemical pActivity 8.1)
